Organism: Homo sapiens
Source: ChEA3 tissue library, heart
Content: genes co-expressed with the factor in samples of this tissue

Co-expressed genes (300):
CXCL6, CXCL1, A3GALT2, RP11-121C6.4, ADORA2B, CA12, PLA2G4A, PTGS2, SARDH, KCNG2, C2CD4A, ASS1P1, KCNT2, NANOGNBP2, STK25P1, RP11-745A24.1, RTL9, RP11-165N19.2, AC073621.2, SLC2A6, CTD-2566J3.2, DUSP5P1, MTHFD2P7, POM121L10P, AANAT,
MARCHF10, SPATA32, RPS27P16, PDE6H, RP11-3B7.7, GPRIN1, C20orf141, RGS20, CTA-298G8.2, RP1-62D2.4, SLC52A2, ULBP3, GGTLC4P, PNMA2, RP11-281O15.2, NIBAN2, RCN3, RP11-235D19.2, PAPPA, CFL1P6, AC090625.1, SLC16A3, CGREF1, AHR, NPAS1,
IFNA1, KCNS1, SURF4, PAPSS2, KHSRPP1, GPHA2, TEKTIP1, CLMP, SHC3, NPBWR1, ACLY, RP11-357K9.2, GDF5, VAX2, PRR7, BAIAP2L2, HSPA8P4, SLC22A1, PRSS30P, RP11-89B16.2, SLC2A10, RP11-325E14.5, NAGS, AMMECR1, CPD,
TCAF1P1, ELOVL2, TREML3P, P4HA1, CYP51A1, LRRC59, ITGA5, G6PD, LRRC8E, AC007677.2, ADM, SHC1, IKBIP, CYBA, KDELR3, PLOD2, MOGS, VGLL3, COL5A1, ADAMTS2, CPA5, SLC25A15P3, MRPL40P1, ALDH18A1, PLCB3,
RP11-861L17.2, PRKG2, FOXD4L4, CXCL8, AK5, TMEM171, RP1-97D16.1, PIEZO1, SLC38A5, CTB-2L9.1, SLC20A1, LRRC17, TMEM158, SPHK1, P4HB, RP4-593M8.1, SRPX2, PLOD1, AC104532.2, CH507-254M2.4, FKBP10, IRAK1, ASL, MICAL1, YDJC,
CYB561D2, GAPDHP2, COL5A2, RP11-216N14.5, GPR156, LDLR, AC006538.4, ADAM9, CSF2, HHIPL1, YAP1P1, ENTPD7, RP11-12A20.10, LASP1, C2CD4D, AP1S1, POM121L1P, ZNF840P, SLC1A1, RAB8B, SERPINH1, SVEP1, ZNF560, PLIN3, RP4-778K6.1,
PDIA5, SLC25A1, FER1L4, TMEM165, ERO1A, RP11-794P6.2, QPCTL, SLC1A5, RRBP1, COL1A2, EPS8, COPG1, TUBB3, RPN1, STEAP1, SLC41A2, RPS12P20, TMED3, LOXL3, RPL21P133, OPTC, FAM114A1, MINPP1, U51561.1, RP11-739N20.3,
SEC24D, HTATSF1P2, LCE2D, IL13RA2, RAC2, ATP13A3, ISM2, NUDT18, PYCR1, RP11-210K20.6, AMIGO3, NHLRC4, VASN, MTND4P32, CGB2, RP11-689J19.1, RP11-350J20.9, SLC26A1, AC096582.9, FADS2, HPS6, QRFP, TM9SF1, CFAP52, PLSCR4,
ZNF469, COX5BP2, HIF1A, SLC7A5P1, RP11-613M10.8, YIPF5, NQO1, MS4A5, CTD-2272D18.2, AOX1, NAGLU, DPRXP5, LIPG, PAMR1, TRAM2, C1orf53, LOXL2, GPR158, NR2F1, P4HA2, EFCAB9, FZD9, C1orf185, C17orf100, ASPHD1,
RP11-296E7.1, RPS6P16, RP11-484D4.3, RPS23P3, KRT79, ATL3, HSPA8P3, PI4K2B, ABT1P1, IMPDH1, ARSJ, SEC61A1, RP11-231N9.1, FLNA, NAGPA, NCLN, OR6A2, HTR7P1, AMPD2, FAM53A, PDE1A, FMO6P, ATP8B2, DPYSL2, GGTLC1,
SMARCD2, AC018755.16, SPOCD1, CHST2, CLIP2, TBL2, ABC13-48559800H2.1, TWIST2, OAT, COXFA4L2, QSOX1, SACK1G, SEL1L3, POLR3DP1, SHISAL1, PFKL, SLC39A11, THBS1, DPP3, OACYLP, RPL29P19, CYB561, GJD3, EFCAB8, AC004866.3,
DKK1, TFPI, AC037459.4, CFH, CEP170P1, PRSS53, GNG13, AC007899.3, PNPLA6, GPR176, BARHL1, TACR1, NOCT, PLOD3, RPS20P15, RGS4, FBN1, TLCD1, ATP13A2, COL3A1, SPATA2L, HTR7, EXT2, RP11-17G11.1, CNTNAP1

Transcription factor: BHLHA15 (basic helix-loop-helix family member a15)
